Organism: Homo sapiens
Source: Harmonizome dataset Allen Brain Atlas Adult Human Brain Tissue Gene Expression Profiles
Set type: tissue
Association: gene-tissue associations by differential expression of gene across tissues
Measurement: gene expression by microarray

High expression (624):
KRT9, SHOX, SHISA3, ALDH5A1, KCNH2, SYCP1, PLXDC1, COL12A1, ZFHX4, CHI3L1, MAF, KCNQ4, AOC3, SGCZ, LHX9, TFCP2L1, SEC16B, CITED4, MADCAM1, GREB1, FABP4, HPSE, GAS2, TCHH, ANKRD34C,
OVOS1P, RELT, PLA2G4E, MYOZ2, IBSP, ARHGEF17, TTN, CD79A, GPER1, ZNF765, WEE2-AS1, LGI2, ALK, PSD2, FRAT2, GAD1, IRX1, EGFL6, TMEM215, ROBO2, FBLIM1, ITPRID1, SETD7, ELMOD1, NDST4,
EGFR, LINC00997, LGALS13, MINDY4, RERGL, TP53AIP1, OVCH1, PLEKHG4, LINC00515, PLCD4, EXT1, PRDM5, PARM1, TMTC1, ATP1A2, CERK, PTGDR2, MN1, PWAR5, EPM2A, MYL2, GPR85, DNER, PODN, FAM43B,
GAREM2, ATP1B2, CDS1, THAP10, HERC2P2, CAMTA1, COL11A1, RHBDF1, TMEM176B, H2AZ2, INSYN1, KCNIP1, CCDC150, CNIH3, SLC7A8, ZFHX4-AS1, NDUFB9, LSM11, SIAH3, CARMN, CRIPTO3, TMPRSS11E, VAV3, P2RY2, SPRR1B,
KCNJ16, TAFA5, ZFHX3, DPY19L2P3, FAM20C, FMO1, GBP4, PLSCR5, TDRD10, COL8A1, LOC729305, STK35, SLC17A6, CDH3, MRPL34, FOXP2, TMEM176A, TAL1, WWP2, CRYBA2, SOX7, SLC12A7, FAM184B, IL36A, SRC,
STRIP2, NDUFA7, HTATSF1, FHL5, FZD1, LCE1C, TNFAIP2, SLC1A7, RHBDL3, FZD8, LOC149351, OR2T12, SDC4, TPBG, DLX3, TOMM20L, ST3GAL5, MUSTN1, LPGAT1, OR51A7, RASGRF1, ADGRG2, RGMA, RAG1, TMEM143,
FKBP9, CSPG4, SLC12A5, SLC3A2, SCP2, MNMIP1, RASSF8, GBP7, NKX2-8, PRX, BRINP1, CNTN4, PYGM, TRIM66, NDUFAF4, SCGB1A1, SMOC2, ITIH3, RGS5, OR2T6, DYTN, TNS2, KIRREL1, MTMR11, MAGEB1,
TBX2, ACSL6, SFXN1, NAALAD2, MYLK2, BEND6, PAXIP1-AS2, MAPK6, OMD, PLA2G5, PDGFRB, HTR1B, ZNF366, HSPC081, TOX2, ARHGEF35, TMT1A, MEGF9, ATPAF1, TBC1D4, VGLL3, PLEKHA7, HDHD2, GATA2, MKLN1,
ZNF592, LINC00472, BCL3, EPAS1, SLC6A12, LOC389607, CHM, SEMA3E, LDHB, TCF7L2, TSBP1, PRELP, MCC, CAAP1, TRIL, SLC6A13, BOD1L1, ELOA3P, VSIG2, MITF, B3GAT1-DT, IL27, MTND4P12, P2RY14, KCNK5,
SLC2A1, USP53, GRIP2, GSAP, ENG, LPIN2, PHYH, SLAMF7, DDI2, DENND4B, ITPKB, SLC39A8, GAL, IRAG1-AS1, VEGFA, MYH11, SCN1A, LCE1E, SIX1, CMYA5, RBM20, MEIS3P1, PTH1R, CT45A1, OR5T3,
SLC23A2, SNRNP70, GARIN5A, HIGD1B, EYA2, TPM2, DEFB130A, PPARGC1A, FAR2P1, KIAA1143, ZNF385A, EN1, CARD10, NEXN, GLIS3, ATP6AP2, TMPRSS2, PAICS, TOR4A, HSPBAP1, ATP10A, COX7A2, VSIR, VWF, SLC6A6,
LBH, ERICH2, OR2T34, PNPO, MCAT, SMC2, SLC24A4, KATNAL2, COL18A1, TNNT1, ACADSB, DOCK9, CYSLTR2, DRD2, RGS16, PEX10, CD34, TAX1BP1, SYT6, MT1G, ADCY4, AQP7P1, CCDC126, OGDHL, LOC100129104,
MCRIP2, TMEM127, USF2, ITGA7, IRX2, LRRC32, NOTCH3, VGF, SLC2A4, IL4R, MEIS2, ALOXE3, ZBTB1, CHRM2, LRP1, RRAS, DEFB124, ST6GALNAC1, RAD54B, ADGRF5P2, EOGT, CYP4F11, PODXL, YDJC, TMEM204,
IGFBP7, IFNAR2, DESI1, TMEM74B, SMAD7, GNRHR, LAMA3, GIMAP7, MT2A, GLO1, FLT1, ASIC4, PTMS, CLDN16, UGT2B28, ADH1C, ASIC1, LOXL3, OAS1, XIST, C20orf96, DYNLT5, GPR179, EIF2AK1, ADGRF5,
SERPINB9, GRB14, ZNF684, PHKA1, CRABP1, OR5K3, LOC283788, ATP5PD, OR14C36, PTF1A, MAPT-AS1, TRIB1, EIF5AL1, ADGRF2P, ITIH5, NAT10, VWA8, LOC100129455, CAV1, CXCL12, LANCL3, TRAM2-AS1, MAP7D2, KYNU, CES5A,
ZNF705A, OR2A20P, RORA, WFDC10B, ONECUT1, PRMT2IP, SLC22A23, MTLN, LINC02914, ITGA1, AHCYL2, ANKRD42, GIGYF2, FZD2, CFHR3, CSDE1, LOC732272, ACSBG1, MT1L, LUZP1, ZC4H2, ROBO4, H4C9, SOX14, SYNDIG1L,
RILP, CCDC40, ATXN3L, FOXC1, COBLL1, ESAM, EQTN, LSM12, LOC643923, CASP14, USB1, SAV1, PLAT, MAP9, FZD4, HCN4, ESRRB, CABLES1, NWD1, EDNRA, KANK3, KCNAB3, RSRC1, SACM1L, RGL3,
LOC100129434, AMOTL1, OR6C76, PCK1, CDCA3, MSI2, CROCCP3, DCAF8L2, TRIM15, MRPL35, AKR1B1, TMEM63B, BCAR3, ALKBH8, HRH3, PLA2G7, SKIL, SLC7A10, KRT3, MOGAT2, PIAS2, MSI1, TYRP1, PLA2G1B, MBD2,
GATA6, NAA50, MEX3D, SV2A, LRRC36, RFX5, ERICH5, PLEKHO2, CCDC69, BMP6, SGCD, FAM110A, CLEC4M, IRX5, SMPX, CSAG4, NKX3-1, HEXA-AS1, ATP5F1EP2, ABTB3, HAPLN1, CT45A6, PLEKHG2, GLRA1, USP17L8,
LOC727799, ZBTB26, PRSS56, FSTL1, SH3BP4, ADGRD1, FLJ13224, IL6ST, XYLT2, TNMD, TBC1D30, PCSK2, KRTAP4-11, PMEPA1, ACSL5, ITPR3, PEX5L, FGR, LINC00574, KRT78, PDHX, RIMBP3, TBC1D8B, VDAC1P1, GIMAP1,
ARL4C, CYP11A1, NDUFA6, ADGRL4, CFH, ALX3, DSE, FOXS1, FOXL1, KCNK15, LOC284412, TRPT1, CNTROB, NPHS2, HAR1A, CLEC2B, ZNF224, STS, LOC389834, EBF3, CNTNAP5, LMO7DN, SYT10, EIF4EBP2, NCOA2,
GGT5, OXGR1, ESRRA, HSBP1L1, CPLX1, EIF5A2, RGS9BP, WNT6, TSHZ2, DCAF17, KAT2B, FFAR4, TM4SF1, LHFPL3, LOC284648, LOC100130264, ADCY3, MROH7, QTRT2, IDH3A, GPX8, RUNX3, ARMH4, TMC4, SYNM,
GHITM, PLSCR1, HOXB13, OR2B2, EXTL2, ENGASE, MAPDA, SLC6A10P, LGR6, SOD3, CXCL3, LTBR, PECAM1, NOP14-AS1, TSLIG1, MTFR1L, FDX1, VSIG1, METTL4, EIF4G3, CSF3R, MYO5B, ORMDL3, FBXO28, PDE7B,
ST8SIA6, CLDN5, NAT16, ITSN1, TYW3, RGS8, PIK3CA, KIR3DL1, CD109, CACHD1, CFAP221, OLFML2A, GJA4, LAMB2, ANK1, ZNF157, SLC22A6, RIMKLA, RDH12, SOX17, SHLD2, CREBRF, MT1F, PITPNA, PLAUR,
RHOJ, SIPA1L2, TLX2, CCDC14, TMEM272, IL10RB, PKP1, MRAS, SIAE, NFYC, TCF7L1, ACAN, ZNF362, IGF1R, MT1X, ADGRA3, FAM9B, RCAN2, THSD7A, COX7B, ARTN, COLEC12, VAMP1, ROPN1

Low expression (566):
SSH2 TSTD1 CMTM4 GPR173 HES5 EOLA2-DT SYTL1 FAM107A VMA12 SNCA CFAP299 INO80B C11orf86 ATAD3A LOC440792 CSTF1 CDHR3 ADAMTS2 PSMB3 GTPBP8 FADS3 RASA4CP SFTPD CASP6 ADAMTSL3
RRP7BP KLHDC4 FAM182A PLA2G3 DCUN1D5 AQP3 S100P RNASEK CHAC2 BRF2 SMPD1 SUV39H1 BCS1L CHMP6 SH3GLB2 GTF3C1 RNF182 LRRC42 RFC5 RAD21 DCAF15 GEMIN2 MAPK7 SH3TC1 FLJ40288
GGCX PDE1A GPN2 CCDC32 RNF7 TMEM161A EIF1AY TMEM74 GDPGP1 BRK1 CCDC59 KNCN EIF2B3 TEKT2 SAP30BP ZBTB8A CTBP2P4 ZSCAN18 TSTD3P FANCD2 ENDOV ADSL MGAT2 FST SNHG29
KIF22 NLE1 DCTD PPP1R1C DENR SRSF7 ZFAND2A SFMBT1 INPP1 MSL3B ANAPC2 TMED1 TMEM234 ARMCX1 GSTM5 TPST1 MSRA MARCHF5 LDAF1 MRM2 MTCP1 DKK2 KCNMB4 OR7E5P ADISSP
WASF1 PMM1 MYLIP NAA10 ARFRP1 UBE2D2 CCDC167 PTBP2 SNX15 SLC22A14 WDR62 PFN3 H3C11 PGLS GOLGA7B LRRN3 SMURF2 MAGIX TMOD4 LZTR1 C1QTNF12 ASCC1 KTN1-AS1 ERH RNF215
CFAP20 MED16 KMT5C PIGG BIRC5 FLJ45513 RPL27 LRSAM1 RNF121 METTL23 LOC100289143 C2CD4D MST1R CEACAM16 MEN1 DIAPH3 IL23A DRC5 CCDC22 SCN5A TSG101 SPIC ATG7 LINC01556 FAM171A2
TPD52L2 FAM117A ALYREF ARMS2 MRPL44 IL17D JMJD7 SNX8 ARPC4 CTU2 NCLN ERI3 PCDH1 MVD CCBE1 CTHRC1 LALBA PMF1 GLI2 ZNF677 SEC61G RPA2 RPS4Y1 CBY1 ARL10
CCDC184 ATP2C1 SYS1 DORIP1 IL33 VIPR2 FBXO31 TBL2 SNCAIP TTC27 PAM16 URB2 NSFL1C KIN TUBB4A PNO1 FBXL18 HS1BP3 TUSC1 PLXNC1 GTF2H4 FAM8A1 PEMT MED18 SND1
H2AC1 MRTFA PNLDC1 EBLN2 IGHMBP2 ACTRT3 ASB5 TMEM244 KNTC1 WNT5A STARD4 RTL5 IFT46 GTF2E2 CLEC4A NXPH3 PPP3CA-DT CBS P2RX4 ASB1 DEDD CCDC112 LAMP5 ILF2 NSDHL
OSBPL7 WDR83 MGC72080 SHF CBR3 GLI4 PDCD6 CHIC2 TTLL1 ADPRS MRI1 CNTNAP3 UAP1 NAGK UBE2B ANKRD2 PRODH KAT7 FAM133A NAA80 TTC5 ABI1 UBE2S SUPT6H MAGEH1
TSPAN19 PAOX ADPRM EIF4A3 CPEB1 SLC35B1 NAA11 ZNF552 SPPL3 CPSF4 MLXIP TUBB7P NAA35 CCDC88B RMI2 NKAIN2 PEX5 GINS2 LOC401010 STYXL1 ATG5 LOC200726 AKAP8 HAUS2 WRAP53
SMARCB1 MCM2 ABL2 WDR24 AP2S1 UCKL1 PDS5A WNT7B ELMO3 PGAP6 UBE2E2 VIPAS39 OGG1 TMIE FLRT1 YIPF2 KCNK13 NUFIP1 IGFBP4 TSTD2 NUP62 RGP1 CYP27C1 ALG1L1P MAPK15
UBE2I CCAR2 SFTPB CBLN3 ASL CCL4 CYAT1 GRIK4 RPS2 EEFSEC SAMD13 KRTAP1-4 LIPT1 TKFC TMEM263 GPALPP1 PIGF WDR36 PLIN2 GSTM4 STX1A TTI1 DNAH11 RNASEH2A UBE2Z
LOC100128361 RABGAP1 CHN2 FAM50B ARHGEF28 ATG12 PLAC8L1 NUP88 MOV10L1 OIP5 KLF3-AS1 LOC728739 VEZT CDYL2 TSHZ1 NKPD1 RXYLT1 LRRC28 MRPL49 RMP64 CENPT CSE1L POLN UBE2L6 FAM110C
NRF1 METTL5 MRAP2 SIN3B RUVBL2 STX5 PIN4P1 RASL10A CCDC186 MIEF1 OR5A2 HABP2 PROKR2 INCENP VPS37D DCP1B GEMIN6 GFUS CEP128 NUDT18 KIFBP SCAPER GOSR2 GMPPB THADA
MRPS23 DOP1B CLCN7 PIGS QTGAL C2orf76 ADCK1 EMID1 EP400P1 JPT1 GAP43 ARRDC1 LTBP3 PHF19 TNFRSF11B MAT1A GATAD2B WDR25 XYLB TMEM115 IKBKG SP2 UBXN6 KCNIP4 SMYD3
RNF32 TTTY15 POLR2G SAXO4 OXCT2 EMD PRDX4 RNPEP CHPF NMNAT3 PDCD4-AS1 PUF60 RBBP7 A1BG TENT4B AFAP1 AMZ2P1 CXCL5 DNAJC2 ZNRD2 KATNAL1 PRDM8 SEMA4C RIC8B GPR31
H2BC4 POLE LINC00937 LIN54 SNRPCP2 CDAN1 NUP133 TSLIG3B CUL2 CDK17 CA5BP1 ACADS ELP2 RUFY2 PFKL MISO1 TIMM29 ESD CD2BP2 CRB1 SAP130 DERL2 SLC44A3 USP20 FBXO27
INPP5K RHCG IL17C ASB6 CLPP UCK2 MAPK11 NTRK3 CDC16 OOEP GAR1 PATE2 CEP15 NSUN6 RIC8A SELENOW SLC2A14 AP1M1 TRIM27 FJX1 PRH2 ADRA1B PRODH2 CES4A SMARCAL1
UBL7 KDM5D PTCH2 FKBP1A TMT1B TRAIP ACKR2 SKAP2 SF1 ACP2 TRMT61A PRUNE1 CEP78 RASGRP1 WNT2 TMEM50A SH3GL3 PPIH BDKRB2 P2RY11 CLN3 PEX7 CHID1 JADE2 ACTR10
ELL3 FLCN PTOV1 BBS10 HACL1 SYVN1 NPHS1 SRRD DCAF12 GOLM1 NBAS FLJ16124 UCP2 PDE6D C1orf50 PROSER3 TMEM219 EIF1B TAPBP RBM8A GTF2H3 IFI6 PQBP1 DUSP2 GMFB
DOLPP1 COP1 BOLA1 ANKRD31 BYSL SERINC3 H2AB1 LOC100130987 TMEM132E ARMCX5 ZNF287 LRWD1 LOC100287590 HSPA14 GET1 HYAL3 LINC00552 ZER1 MAP1LC3A NR3C1 EIF2S2 STAT2 SRCIN1 PAK5 HOXB6
RPS18 PGC DSCC1 SLBP DSN1 DYNC1LI1 SEC23B SNRPB2 RPS20 OSTN TRNAU1AP COG3 ENTR1P2 SEC22C TMEM108 MYOM2

Set: inferior colliculus, left
